Gene list: Deoxyuridine triphosphate
Species: Homo sapiens
Database: Harmonizome dataset HMDB Metabolites of Enzymes
Link: http://www.hmdb.ca/metabolites/HMDB01191
Set type: metabolite
Association: protein-metabolite associations by manual literature curation
Measurement: association by literature curation

Genes (12):
- DUT (deoxyuridine triphosphatase)
- ITPA (inosine triphosphatase)
- NME1 (NME/NM23 nucleoside diphosphate kinase 1)
- NME2 (NME/NM23 nucleoside diphosphate kinase 2)
- NME3 (NME/NM23 nucleoside diphosphate kinase 3)
- NME4 (NME/NM23 nucleoside diphosphate kinase 4)
- NME5 (NME/NM23 family member 5)
- NME6 (NME/NM23 nucleoside diphosphate kinase 6)
- NME7 (NME/NM23 family member 7)
- UCK1 (uridine-cytidine kinase 1)
- UCK2 (uridine-cytidine kinase 2)
- UCKL1 (uridine-cytidine kinase 1 like 1)
